# EPHA4 (EPH receptor A4)

Organism: Homo sapiens
Source: KEA3, PIPs library
Content: binding partners predicted by PIPs

Interacting proteins (40):
- ADGRE2 (adhesion G protein-coupled receptor E2)
- BCAR1 (BCAR1 scaffold protein, Cas family member)
- C1QTNF4 (C1q and TNF related 4)
- CLEC14A (C-type lectin domain containing 14A)
- COL5A3 (collagen type V alpha 3 chain)
- CSF1R (colony stimulating factor 1 receptor)
- EFEMP1 (EGF-like fibulin extracellular matrix protein 1)
- EFNA1 (ephrin A1)
- EFNA2 (ephrin A2)
- EFNA3 (ephrin A3)
- EFNA4 (ephrin A4)
- EFNA5 (ephrin A5)
- EFNB1 (ephrin B1)
- EFNB2 (ephrin B2)
- EFNB3 (ephrin B3)
- EPHA1 (EPH receptor A1)
- EPHA2 (EPH receptor A2)
- EPHA5 (EPH receptor A5)
- EPHA7 (EPH receptor A7)
- EPHA8 (EPH receptor A8)
- EPHB1 (EPH receptor B1)
- EPHB2 (EPH receptor B2)
- EPHB3 (EPH receptor B3)
- EPHB4 (EPH receptor B4)
- EPHB6 (EPH receptor B6)
- FLT1 (fms related receptor tyrosine kinase 1)
- GRAP (GRB2 related adaptor protein)
- JAK2 (Janus kinase 2)
- KIT (KIT proto-oncogene, receptor tyrosine kinase)
- MEP1B (meprin A subunit beta)
- PARD6A (par-6 family cell polarity regulator alpha)
- PDGFRB (platelet derived growth factor receptor beta)
- PRKCE (protein kinase C epsilon)
- PTPRF (protein tyrosine phosphatase receptor type F)
- SRC (SRC proto-oncogene, non-receptor tyrosine kinase)
- STIM2 (stromal interaction molecule 2)
- TP73 (tumor protein p73)
- WAS (WASP actin nucleation promoting factor)
- WIF1 (Wnt inhibitory factor 1)
- ZAP70 (zeta chain of T cell receptor associated protein kinase 70)
